Transcription factor: ZNF585B (zinc finger protein 585B)
Species: Homo sapiens
Database: DoRothEA, low-confidence levels D and E
Confidence scale: A (highest, curated) to E (lowest, predicted from motifs or co-expression)

Confidence E, positive mode of regulation (158):
ZNF776, POLI, SP4, ZNF623, ZNF572, ZNF229, TASOR, ZNF862, ZNF829, CDK13, ZNF549, ZNF763, KRABD4, ZNF510, ATXN3, PIP4K2B, MR1, ZKSCAN5, ZFP82, ZFP3, BKGD, THEM4, ZNF561, ZNF75D, MPHOSPH8,
ZSCAN30, MAVS, ZNF606, MTIF2, TBCK, EPC1, MTNAP1, ZNF112, CRAMP1, ZSCAN12, ZNF233, JADE2, ZNF701, C2orf42, ZNF613, TFCP2, ZNF607, ZNF382, DFFB, ZNF84, HERPUD2, ZNF439, ZNF671, SETDB2, CCDC127,
ZNF75A, ZNF527, ZNF320, ZNF134, GPATCH8, ZNF417, ZNF14, ZNF234, ZNF737, ZNF329, ZNF879, PGBD4, ZKSCAN3, ZNF182, ZNF426, ZNF132, ZNF766, KRCC1, ZNF235, APPBP2, ZNF512, HELQ, RPAP2, THUMPD1, ULK2,
ZNF211, USP51, ZNF605, FAM120B, BRD8, C22orf46P, AVIL, ZNF691, ZNF599, ZNF790, ZNF350, ZNF461, ZNF585A, ZNF140, ZNF225, CNTRL, ZNF780B, ZNF780A, CCDC77, ZNF875, TRMT10B, PPWD1, ZNF577, ZNF268, ZNF543,
ZNF502, GABPB2, MTRF1, ZNF558, ZNF568, IFT80, DYNC2H1, ZNF2, ZNF197, ZNF844, ZNF594, MSANTD2, ZNF582, UBE3B, ERCC4, ZNF626, TCEANC2, BICRAL, VPS33A, ZNF471, ZNF175, ZNF546, CEP162, ZFP90, ZNF470,
ZNF260, RPRD2, RNF170, GOPC, HNRNPUL2, SETMAR, TOGARAM1, ZNF501, RAB28, ZNF37A, CPAP, ZFP37, ZNF547, ZBED8L, ZNF226, ZNF570, ZNF383, ZNF181, ZNF846, OSGEPL1, ZNF544, KRIT1, ZNF420, ZNF45, ZKSCAN7,
ZBTB14, ZNF429, ZNF793, TCTN1, ZNF285, CLK4, ZFP30, KAT14
